Organism: Mus musculus
Source: miEAA, miRTarBase mature

microRNAs (2):
- mmu-miR-181a-5p
- mmu-miR-340-5p

microRNA set: Inpp5a
